Organism: Drosophila melanogaster
Source: GTRD 18.06
Method: at least one ChIP-seq meta-cluster of the factor in the promoter, -1000 to +100 bp from the transcription start site

Bound genes (210):
RpL10Ab, CG17896, FoxK, CG17075, sdt, CG14207, Gmap, Ldh, PKD, dx, CG13510, pigs, CG9568, RpL31, pip, CG4829, Mad, CG32115, SK, fray, CG13743, Ugalt, CG9016, Kal1, RluA-1,
stops, cnc, Acsf2, Nrx-1, out, CG43850, OtopLa, prage, CG3588, CG31174, Gad1, mir-2491, PGRP-LB, Rdh1, CG11597, chn, CG32191, aus, CG32767, CG9205, scaRNA:MeU5-C46, CR33222, CG5946, CG34417, CG6415,
Hexo2, InR, lncRNA:CR44619, CngA, CG1090, CG17778, sgg, CG32243, CG18622, sff, CG34038, CG12935, AMPdeam, Dpp10, Ptpmeg2, Nepl19, Dh31-R, snoRNA:Psi18S-920, CG13511, Hs3st-A, Tob, gce, CG45065, CG3609, AANATL7,
Gli, CG12643, t-cup, Nepl20, lncRNA:CR45119, elav, cpo, Rtel1, snoRNA:abba-a, lncRNA:CR44222, GAPcenA, Act5C, CG6763, CG42784, CG42815, CG43325, CG9815, Tsp42El, Gs2, Shrm, CG2246, jp, Reph, CG45064, CG15390,
asRNA:CR44512, RpS15Aa, trio, CG5254, CG14853, Ac13E, nebu, RpL23, org-1, Syx4, Sptr, CG1142, Dys, nudC, CG16762, rdgA, Ten-a, CG13501, Obp99b, spri, Fas2, CG43326, CG17544, Fmo-1, dpr20,
asRNA:CR44429, sm, IntS6, CG7694, snoRNA:Or-aca2, lncRNA:CR42657, Tsp5D, lncRNA:CR43716, CG1146, CG5910, Jheh1, CG14989, CG13531, CG42268, lncRNA:CR45809, lncRNA:CR44503, CG8034, CG5068, CG45080, lncRNA:CR43126, lncRNA:CR44366, lncRNA:CR34335, RpL7A, D2hgdh, Svil,
OtopLb, bgcn, CG12929, moody, CG11892, bys, Setd3, CNT2, CBP, PNPase, CG3376, CG4586, CG16956, CG42565, CG31431, Rgk2, eIF2Bbeta, CG42613, lncRNA:CR31044, CG34056, lncRNA:CR45954, fkh, CG31075, Src64B, tRNA:Ile-AAT-1-9,
nej, lncRNA:CR31840, sls, tous, Mpc1, amon, gish, CG8907, Cyp317a1, MYPT-75D, Galk, Hr51, CG13566, lncRNA:CR45668, Gprk2, P5CDh1, CG15747, Mal-A5, asRNA:CR46005, CG5541, dnc, RpS6, Karl, RpS10b, ds,
CG11357, CG33143, CG43693, ph-p, lncRNA:CR42794, Arc1, Ca-alpha1T, aralar1, CG31689, rdgC

Factor: CG12071 (uncharacterized protein)
